Organism: Xenopus laevis
Source: Alliance of Genome Resources disease annotations
Evidence codes: IEA electronic annotation

Associated genes (1):
- b3gat3.L (beta-1,3-glucuronyltransferase 3 L homeolog): implicated via orthology, IEA based on B3GAT3 (Hsa)

Disease: Larsen-like syndrome B3GAT3 type
A syndrome that is characterized by laxity, dislocations and contractures of the joints, short stature, foot deformities (e.g. clubfeet), broad tips of fingers and toes, short neck, dysmorphic facial features (hypertelorism, downslanting palpebral fissures, upturned nose with anteverted nares, high arched palate) and various cardiac malformations and has material basis in homozygous mutation in the B3GAT3 gene on chromosome 11q12.
Identifier: DOID:0080575
Synonyms: autosomal recessive Larsen syndrome; JDSCD; Larsen syndrome, recessive; Larsen syndrome, recessive type; multiple joint dislocations, short stature, and craniofacial dysmorphism with or without congenital heart defects; multiple joint dislocations, short stature, craniofacial dysmorphism, and congenital heart defects
Parent terms: is a autosomal recessive disease; is a congenital heart disease; is a Larsen-Like Syndromes; is a Growth Disorders; is a Craniofacial Abnormalities
